Pituitary Adenoma
Homo sapiens, DisGeNET, curated associations

UMLS: C0032000
Class: Neoplastic Process

Associated genes (9):
- CDKN1B (cyclin dependent kinase inhibitor 1B): score 0.71; CGI, CTD, GENOMICS_ENGLAND; 2 papers
- MEN1 (menin 1): score 0.48; CGI; 0 papers
- GNAS (GNAS complex locus): score 0.42; CGI; 0 papers
- GH1 (growth hormone 1): score 0.40; CTD; 1 papers
- PRL (prolactin): score 0.40; CTD; 3 papers
- IGF1 (insulin like growth factor 1): score 0.33; CTD; 1 papers
- DRD2 (dopamine receptor D2): score 0.31; CTD; 1 papers
- AGTR1 (angiotensin II receptor type 1): score 0.30; CTD; 1 papers
- DICER1 (dicer 1, ribonuclease III): score 0.30; CGI; 0 papers
